TREM2 (Homo sapiens): relations recorded in curated interaction databases

TREM2 interacts with APOA1 (BioGRID) [PMID 27477018]; APOA2 (BioGRID) [PMID 27477018]; APOB (BioGRID) [PMID 27477018]; APOE (BioGRID) [PMID 27477018]; ATP6V0A2 (BioGRID) [PMID 33961781]; CLU (BioGRID) [PMID 27477018]; GH1 (BioGRID) [PMID 27477018]; HMG20A (IntAct) [PMID 31413325]; NRN1L (BioGRID) [PMID 27477018]; NUCB2 (BioGRID) [PMID 33961781]; PSEN1 (IntAct) [PMID 29611543]; SCGB2A2 (BioGRID) [PMID 27477018]; SNRNP70 (IntAct) [PMID 31413325]; TYROBP (IntAct/HPRD) [PMID 11602640, 12080485, 15085135, 28490631]; UNC5B (BioGRID) [PMID 27477018].